Organism: Mus musculus
Source: miEAA, GO Annotations indirect mature

microRNAs (10):
- mmu-miR-27a-3p
- mmu-miR-374c-5p
- mmu-miR-467g
- mmu-miR-27b-3p
- mmu-miR-1955-3p
- mmu-miR-146a-5p
- mmu-miR-297b-3p
- mmu-miR-466a-3p
- mmu-miR-466e-3p
- mmu-miR-466d-3p

microRNA set: negative regulation of connective tissue replacement involved in inflammatory response wound healing (GO:1904597)
